Organism: Homo sapiens
Source: Gene Ontology annotations
Aspect: molecular function
Evidence codes: IBA biological aspect of ancestor; IDA direct assay; IEA electronic annotation; IMP mutant phenotype; IPI physical interaction; ISS sequence or structural similarity; TAS traceable author statement

Genes annotated directly (151):
- ADD1: enables, IPI with RFX1 PMID:16289097
- AHR: enables, IPI with BMAL1 PMID:9079689
- ANKRD1: enables, IPI with UniProtKB:O08750 PMID:20599664; IPI with UniProtKB:O35738 PMID:20599664; IPI with UniProtKB:P05627 PMID:20599664; IPI with UniProtKB:P09021 PMID:20599664; 11 more
- ANKRD2: enables, IDA PMID:24434510; IBA
- AR: enables, IPI with TCF7L2 PMID:12799378; IPI with FOXH1 PMID:16120611
- ARNT: enables, IPI with HEY2 PMID:10692439; IPI with HEY1 PMID:10692439; IPI with HIF1A PMID:7539918; IPI with EPAS1 PMID:9079689
- ATF2: enables, IPI with JUN PMID:19861239; IPI with CREB1 PMID:19861239
- ATF4: enables, IPI with DDIT3 (part of negative regulation of transcription by RNA polymerase II) PMID:11478948
- BBS1: enables, IPI with RNF2 PMID:22302990
- BBS10: enables, IPI with RNF2 PMID:22302990
- BBS2: enables, IPI with RNF2 PMID:22302990
- BBS4: enables, IPI with RNF2 PMID:22302990
- BBS5: enables, IPI with RNF2 PMID:22302990
- BBS7: enables, IPI with RNF2 PMID:22302990
- CD34: enables, IPI with RUNX1 PMID:21873977
- CDKN2A: enables, IPI with EGR1 PMID:19057511
- CEBPA: enables, IPI with SPI1 PMID:24429361
- CHD4: enables, IPI with NACC2 PMID:22926524
- CIITA: enables, IPI with RFX5 (part of positive regulation of MHC class II biosynthetic process) PMID:19041327
- CREB1: enables, IPI with ATF2 PMID:19861239
- CREBBP: enables, TAS PMID:11001584; IPI with HAND1 PMID:16043483; IPI with MEF2A PMID:16043483; IPI with KLF4 PMID:21539536; 1 more
- CRKL: enables, IDA PMID:29581031
- CRX: enables, ISS (part of retina)
- CSNK2B: enables, IPI with HHEX PMID:19324893
- CTNNB1: enables, IDA PMID:12651860; IPI with FOXO3 (part of cellular response to oxidative stress) PMID:15905404; IDA PMID:18193033; IDA PMID:18579517; 3 more
- DACT1: enables, IPI with LEF1 (occurs in nucleus) PMID:18936100
- DAXX: enables, IDA PMID:10698492
- DDIT3: enables, IPI with UniProtKB:Q01978 PMID:16434966; IPI with TCF7L2 PMID:16434966; IEA
- DHX9: enables, IPI with UniProtKB:Q8VI67 PMID:17303075
- DMAP1: enables, IDA PMID:15367675
- DNAJA3: enables, IPI with STAT3 PMID:16531398; IPI with STAT1 PMID:16531398
- DNMT3A: enables, IPI with MYC PMID:19786833
- DOT1L (DOT1 like histone lysine methyltransferase): enables, IPI with STAT1 PMID:22002246
- DUSP26: enables, IPI with HSF4 PMID:16581800
- E4F1 (E4F transcription factor 1): enables, IPI with HMGA2 PMID:14645522
- ELK1: enables, IPI with POU1F1 PMID:26612202
- EN2 (engrailed homeobox 2): enables, ISS PMID:12642491
- EP300: enables, IPI with HIF1A PMID:19071119; IPI with EGR1 PMID:20018936; IPI with ZBTB8A PMID:23329847; IEA
- EPAS1: enables, IPI with ARNT PMID:9079689
- ESRRB: enables, ISS
- ETS1: enables, IPI with SP100 PMID:11909962; IEA
- ETS2: enables, IDA PMID:11909962; IPI with SP100 PMID:11909962; IEA
- FBP1: enables, IMP PMID:25043030
- FIZ1: enables, ISS (part of retina)
- FOS: enables, IPI with JUN PMID:10508860
- FOXA2: enables, ISS PMID:12642491
- FOXC1: enables, IPI with PITX2 PMID:16449236
- GATA1: enables, IPI with ZFPM1 PMID:11675338; IPI with ZFPM1 PMID:15920471; IEA
- GATA2: enables, IPI with HHEX PMID:15016828
- GATA3: enables, IPI with HHEX PMID:15016828
- GATA4: enables, IPI with UniProtKB:P97471 PMID:21330551; IPI with NKX2-5 PMID:9858576; ISS; IEA
- GFI1B: enables, IPI with ZFPM1 PMID:15920471
- GSK3B: enables, IPI with GATA6 PMID:20864106
- GTF2I: enables, IPI with PRRX1 PMID:9334314
- HAND1: enables, IPI with MEF2A PMID:16043483; IPI with MEF2C PMID:16043483; IPI with MEF2D PMID:16043483
- HCLS1: enables, IPI with LEF1 (part of nuclear transport) PMID:23001182
- HDAC1: enables, IPI with SP1 PMID:18850004; IPI with LEF1 (occurs in nucleus) PMID:18936100; IPI with NACC2 PMID:22926524; IEA
- HDAC2: enables, IPI with SP1 PMID:17827154; IPI with SP2 PMID:17827154; IPI with NACC2 PMID:22926524
- HDAC4: enables, IPI with SP1 PMID:18850004; IPI with UniProtKB:Q61221 PMID:19071119; IPI with GCM1 PMID:23867755
- HDAC5: enables, IPI with UniProtKB:Q61221 PMID:19071119; IPI with UniProtKB:O35426-2 PMID:20408817; IPI with GCM1 PMID:23867755
- HDAC9: enables, IDA PMID:11535832; IPI with UniProtKB:Q02080 PMID:15567413; IPI with USF1 PMID:19303849
- HEY1: enables, IPI with ARNT PMID:10692439
- HEY2: enables, IPI with ARNT PMID:10692439; IPI with UniProtKB:Q61169 PMID:16293227; IEA
- HIF1A: enables, IPI with ARNT PMID:7539918
- HIF1AN: enables, IPI with HIF1A (part of negative regulation of transcription by RNA polymerase II) PMID:19071119
- HIPK2: enables, IPI with SP100 PMID:14647468; ISS; IEA
- HIRA: enables, IPI with UniProtKB:P24610 PMID:9731536
- HMGA2 (high mobility group AT-hook 2): enables, IPI with E4F1 PMID:14645522
- HMGB1: enables, IPI with NFYB PMID:19223331
- HSPB1: enables, IPI with GMEB1 PMID:10386584
- IFI27: enables, IPI with NR4A1 PMID:22427340
- ISL1: enables, IPI with NEUROD1 PMID:19619559
- JUN: enables, IPI with FOS PMID:10508860; IPI with TCF7L2 PMID:16007074; IPI with ATF2 PMID:19861239
- KAT8: enables, IDA PMID:11965546
- KEAP1 (kelch like ECH associated protein 1): enables, IPI with NFE2L2 PMID:17015834
- KLF4: enables, IPI with CREBBP PMID:21539536; ISS; IEA
- LDB1: enables, IPI with LMO2 PMID:16314316
- LHX3: enables, IPI with POU1F1 PMID:26612202
- LMO2: enables, IPI with NHLH2 PMID:16314316
- MAD2L2: enables, IPI with TCF7L2 PMID:19443654
- MEF2A: enables, IPI with PITX2 PMID:15466416; IPI with HAND1 PMID:16043483
- MEF2C: enables, IPI with HAND1 PMID:16043483
- MEF2D: enables, IPI with HAND1 PMID:16043483
- MIXL1: enables, IPI with TBXT PMID:22164283; IEA; ISS PMID:22164283
- MKKS: enables, IPI with RNF2 PMID:22302990
- MLX: enables, IPI with MLXIPL PMID:11230181; IEA
- MLXIPL: enables, IPI with MLX PMID:11230181; IEA
- MTA1: enables, IPI with NACC2 PMID:22926524; IEA
- MTA2 (metastasis associated 1 family member 2): enables, IPI with ZFPM1 PMID:15920471; IPI with NACC2 PMID:22926524; IEA
- MTDH: enables, IPI with CREB1 PMID:18316612
- NCOR1: enables, IPI with PPARA PMID:19955185
- NEUROD1: enables, IPI with TCF3 PMID:10545951; IPI with ISL1 PMID:16321656; IPI with ISL1 PMID:19619559
- NFATC1: enables, ISS
- NFE2L2: enables, IPI with MAPK7 PMID:23043106
- NIF3L1 (NGG1 interacting factor 3 like 1): enables, IPI with UniProtKB:Q99MZ3 PMID:15163635
- NKX2-1: enables, IPI with UniProtKB:P23512 PMID:17220277
- NKX2-5: enables, IPI with TBX5 PMID:11431700; IPI with GATA4 PMID:9858576
- NKX6-1: enables, ISS (has input PDX1)
- NR0B1: enables, IPI with UniProtKB:P22449 PMID:19651776
- PARP1 (poly(ADP-ribose) polymerase 1): enables, IPI with USF1 PMID:19303849
- PDX1: enables, ISS (has input NKX6-1); IEA
- PIAS2: enables, IPI with UniProtKB:O35426-1 PMID:20408817; IPI with UniProtKB:O35426-2 PMID:20408817; IEA
- PITX1: enables, IPI with POU1F1 PMID:26612202
- PITX2: enables, IPI with POU1F1 PMID:12612071; IPI with MEF2A PMID:15466416; IPI with FOXC1 PMID:16449236; IPI with POU1F1 PMID:9685346
- POU1F1 (POU class 1 homeobox 1): enables, IPI with PITX2 PMID:12612071; IPI with ELK1 PMID:26612202; IPI with PITX1 PMID:26612202; IPI with LHX3 PMID:26612202; 1 more
- POU5F1 (POU class 5 homeobox 1): enables, IPI with SOX17 PMID:19736317
- PPARA (peroxisome proliferator activated receptor alpha): enables, IPI with NCOR1 PMID:19955185
- PPARGC1A: enables, ISS (occurs in brown adipose tissue); IEA
- PRKDC: enables, IPI with USF1 PMID:19303849
- PRRX1: enables, IPI with GTF2I PMID:9334314
- PSMD10: enables, IBA
- RBBP8: enables, IPI with SPEN PMID:16287852
- RBPJ: enables, IPI with SPEN PMID:16287852
- RBX1: enables, IPI with JUN PMID:14739464
- REST: enables, IPI with SP3 PMID:17130167; IEA
- SDR16C5: enables, IPI with RBPJ PMID:16691198
- SETD1A: enables, IPI with USF1 PMID:27141965
- SIN3A: enables, IPI with STAT3 PMID:22783022; IEA
- SMAD3: enables, IPI with PAX6 PMID:17251190; IPI with FOS PMID:9732876; IPI with JUN PMID:9732876; IEA
- SMARCA1: enables, IPI with USF1 PMID:27141965
- SOX17: enables, IPI with TCF7L2 PMID:17875931; IPI with POU5F1 PMID:19736317
- SP1: enables, ISS
- SP100: enables, IPI with ETS1 PMID:11909962; IPI with ETS2 PMID:11909962
- SP3: enables, IPI with REST PMID:17130167; IEA
- SPEN: enables, IPI with RBPJ PMID:16287852
- SPI1: enables, IPI with CEBPA PMID:24429361; IPI with RELA (happens during defense response to tumor cell; part of negative regulation of non-canonical NF-kappaB signal transduction) PMID:28362429; ISS; IEA
- STAT3: enables, IPI with SIN3A PMID:22783022; IPI with SPI1 PMID:24429361; IPI with CEBPA PMID:24429361; IPI with PPARG (occurs in smooth muscle cell of the pulmonary artery; part of negative regulation of transforming growth factor beta receptor signaling pathway) PMID:28467929
- STING1: enables, IPI with IRF3 PMID:18818105
- STK4: enables, IPI with FOXO3 PMID:16751106
- TAF1: enables, IPI with TP53 PMID:24289924
- TAL1: enables, IPI with ZFPM1 PMID:15920471
- TBK1: enables, IPI with IRF5 PMID:22412986
- TBX5: enables, IPI with NKX2-5 PMID:11431700
- TBXT: enables, IPI with MIXL1 PMID:22164283; ISS
- TCERG1: enables, IPI with DACH1 PMID:20956529
- TCF3 (transcription factor 3): enables, IPI with UniProtKB:P10085 PMID:10652346
- TCF7L2 (transcription factor 7 like 2): enables, IPI with JUN PMID:16007074; IPI with DDIT3 PMID:16434966; IPI with SOX17 PMID:17875931
- TEAD3: enables, IPI with UniProtKB:G5EFY4 PMID:23946438
- TFDP3: enables, IPI with E2F6 PMID:17062573; IPI with E2F2 PMID:17062573
- TP53: enables, IPI with MSX1 PMID:15705871; IPI with UniProtKB:Q5HZG4 PMID:18549481; IPI with TFAP4 PMID:19505873; IPI with ZBTB8A PMID:23329847
- TP53BP1: enables, IPI with TP53 PMID:17805299
- TP73: enables, IPI with UniProtKB:P17208 PMID:18421303
- TRIB1 (tribbles pseudokinase 1): enables, IPI with CEBPB PMID:17724128; IEA
- TRIB2: enables, IEA; ISS PMID:17576771
- TTC8: enables, IPI with RNF2 PMID:22302990
- UBXN7: enables, IPI with HIF1A PMID:18775313
- UHRF2: enables, IPI with ZNF618 PMID:27129234
- WWP2 (WW domain containing E3 ubiquitin protein ligase 2): enables, IPI with POU5F1 PMID:19274063; IBA; IEA; ISS PMID:15047715
- ZBTB8A: enables, IPI with TP53 PMID:23329847
- ZFPM1 (zinc finger protein, FOG family member 1): enables, IPI with GATA1 PMID:11675338; IPI with GATA1 PMID:12483298; IPI with GATA2 PMID:12483298; IPI with MTA2 PMID:15920471; 5 more
- ZFPM2: enables, IPI with UniProtKB:P17679 PMID:10438528; IEA; IBA

Genes annotated directly: enables, IEA (24):
SETD3 TAF4B PRDM13 NCOA2 TAF4 GATA6 ID4 SMAD2 SRF MED1 XPC SMAD4 GTF2A1 GTF2A2 RAD23B TBP POU4F1 EXOSC9 CITED2 NHLH2 RB1 GBX2 CTBP1 CEBPB

Genes annotated directly: enables, ISS; IEA (17):
- BHLHE40 (basic helix-loop-helix family member e40)
- KDM1A (lysine demethylase 1A)
- EGR2 (early growth response 2)
- TBX3 (T-box transcription factor 3)
- EOMES (eomesodermin)
- TCF23 (transcription factor 23)
- GSC (goosecoid homeobox)
- HNF4A (hepatocyte nuclear factor 4 alpha)
- TBX6 (T-box transcription factor 6)
- BHLHE41 (basic helix-loop-helix family member e41)
- TBX20 (T-box transcription factor 20)
- HES1 (hes family bHLH transcription factor 1)
- MYOCD (myocardin)
- ID2 (inhibitor of DNA binding 2)
- HAND2 (heart and neural crest derivatives expressed 2)
- HES6 (hes family bHLH transcription factor 6)
- MYOD1 (myogenic differentiation 1)

Complexes and other annotated entities (5):
- GCN5-containing ATAC complex: enables, IPI PMID:22055187
- NuRF chromatin remodeling complex: enables, IPI with USF1 PMID:27141965
- Positive transcription elongation factor B, CDK9-cyclinT1 complex: enables, IDA PMID:10866664
- Positive transcription elongation factor B, CDK9-cyclinT2a complex: enables, IDA PMID:9499409
- Positive transcription elongation factor B, CDK9-cyclinT2b complex: enables, IDA PMID:9499409

Further genes annotated to more specific terms (158):
MED12, TRIP6, DCAF1, TADA3, LATS1, NCOA3, CCDC62, CPNE1, DTX3L, SLC30A9, ANKRD42, RELA, SMARCB1, MDFIC, BCL10, BRMS1, PPARG, AIP, TRIP12, DDX5, ZNHIT3, ASAH1, SMARCA4, JMJD1C, NR4A3,
TAF6, RARG, AKAP8, MED14, NR1H2, MED16, TRERF1, GTF2B, C1D, DLL1, SETD6, TACC2, HDAC3, ARNT2, NR0B2, FKBP4, THRAP3, DCAF13, OASL, H2BC9, TGFB1I1, STRN, KDM5D, MED17, LRIF1,
WIPI1, FAF1, ARID5A, NFKBIA, NR4A2, MED30, MED25, NOTCH2, HMGA1, PSMA6, PPID, BRD8, ESR1, YWHAH, TMF1, BMAL1, PADI2, MMS19, NCOA6, FOXL2, GTF2H1, DNAJA1, SMARCD3, NR4A1, CTDP1,
RNF14, PPARGC1B, TRIM68, SNW1, ANXA4, NCOA1, PRAME, FOXH1, JUND, CRY1, PAGR1, SMARCE1, COMMD8, PPARD, NRIP1, NCOR2, FOXP3, PCNA, NKX3-1, SIRT1, SRARP, TOB2, JUP, LCOR, DDX54,
PHB2, MAPK14, RXRA, TP53BP2, BCAS3, CALR, MED4, TAF11, FLT3, BUD31, TAF10, NPM1, PRMT2, PRKCB, ACTB, PTPRT, CRY2, TAF7, RERG, NSD1, RNF25, PROX1, TRIM24, PKN1, KDM4C,
ARID1A, PARK7, CNOT1, BAZ2A, ZNF366, TCF21, MED13, NR1I2, GABARAPL1, VDR, RNF6, ASXL1, TRIM32, MED24, WBP2, PARP9, CDK5RAP3, TACC1, ACTN4, PDCD11, DNAAF4, NR1H4, LEF1, ZBTB7A, NCOA7,
HMGN3, STAT5B, XBP1, TRIP4, FOXP1, COMMD6, COMMD7, KDM3A

GO term: RNA polymerase II-specific DNA-binding transcription factor binding
Binding to a sequence-specific DNA binding RNA polymerase II transcription factor, any of the factors that interact selectively and non-covalently with a specific DNA sequence in order to modulate transcription.
Identifier: GO:0061629
Synonyms: RNA polymerase II sequence-specific DNA binding transcription factor binding; RNA polymerase II sequence-specific DNA-binding transcription factor binding
Parent terms: is a DNA-binding transcription factor binding
Child terms with annotated genes: nuclear receptor binding (138); aryl hydrocarbon receptor binding (8); Tat protein binding (10); NF-kappaB binding (32); NFAT protein binding (6); STAT family protein binding (8)
